Organism: Mus musculus
Source: Enrichr library MGI Mammalian Phenotype Level 4 2024
Set type: genes associated with a phenotype
Resource: http://www.informatics.jax.org/

Genes (19):
Zeb1, Bmp4, Lmx1b, Pax6, Lgr4, Foxc2, Vav2, Kera, Foxe3, Pxdn, Stk35, Cyp1b1, Prss56, Cpap, Foxc1, Sh3pxd2b, Lyst, Foxf2, Spns2

Set: Abnormal Iridocorneal Angle MP:0004221
